Organism: Homo sapiens
Source: MSigDB 2026.2.Hs, GO biological process

Members (5):
- ATCAY (ATCAY kinesin light chain interacting caytaxin)
- ATP2B4 (ATPase plasma membrane Ca2+ transporting 4)
- CLN3 (CLN3 lysosomal/endosomal transmembrane protein, battenin)
- DAOA (D-amino acid oxidase activator)
- GLS (glutaminase)

Gene list: GOBP_REGULATION_OF_AMINO_ACID_BIOSYNTHETIC_PROCESS
regulation of amino acid biosynthetic process
Exact source: GO:2000282
